Distal muscle weakness
Homo sapiens, Human Phenotype Ontology gene annotations

Reduced strength of the musculature of the distal extremities.

Identifier: HP:0002460
Synonyms: Distal limb muscle weakness; Distal limb weakness; Distal muscular weakness; Distal paresis; Muscle weakness, distal; Muscle weakness, distal limbs, due to neuronopathy
Parent terms: is a Muscle weakness
Child terms with annotated genes: Paresis of extensor muscles of the big toe (6); First dorsal interossei muscle weakness (8); Late-onset distal muscle weakness (2); Distal upper limb muscle weakness (56); Distal lower limb muscle weakness (96); Progressive distal muscle weakness (19)

Genes with this phenotype in their diseases (176):
- GFPT1: Congenital myasthenic syndrome with glycosylation defect (ORPHA:353327, very rare)
- GBF1: Charcot-Marie-Tooth Disease, axonal, type 2GG (OMIM:606483)
- LRSAM1: Charcot-Marie-Tooth disease axonal type 2P (OMIM:614436)
- MYBPC1: myopathy, congenital, with tremor (OMIM:618524)
- PLEKHG5: Charcot-Marie-Tooth disease recessive intermediate C (OMIM:615376, 6/6); neuronopathy, distal hereditary motor, autosomal recessive 4 (OMIM:611067)
- ERLIN1: Juvenile amyotrophic lateral sclerosis (ORPHA:300605, frequent)
- TARDBP: Frontotemporal dementia with motor neuron disease (ORPHA:275872, frequent); Juvenile amyotrophic lateral sclerosis (ORPHA:300605, frequent)
- YARS1: Charcot-Marie-Tooth disease dominant intermediate C (OMIM:608323, 1/1)
- ALG2 (ALG2 alpha-1,3/1,6-mannosyltransferase): Congenital myasthenic syndrome with glycosylation defect (ORPHA:353327, very rare)
- JPH1: Charcot-Marie-Tooth disease axonal type 2K (OMIM:607831)
- SLC25A21: mitochondrial DNA depletion syndrome 18 (OMIM:618811, 1/1)
- LAMP2 (lysosome associated membrane protein 2): Danon disease (OMIM:300257, 1/2)
- GIPC1: oculopharyngodistal myopathy 2 (OMIM:618940, 12/12)
- HNRNPA2B1: Inclusion body myopathy with Paget disease of bone and frontotemporal dementia (ORPHA:52430, very frequent)
- PHKA1: glycogen storage disease IXd (OMIM:300559, 1/1)
- EGR2: Charcot-Marie-Tooth disease type 3 (OMIM:145900); Charcot-Marie-Tooth disease type 1D (OMIM:607678, 3/3); Charcot-Marie-Tooth disease type 4E (OMIM:605253)
- SH3TC2: Charcot-Marie-Tooth disease type 4C (OMIM:601596, 18/18); Charcot-Marie-Tooth disease type 4C (ORPHA:99949, frequent)
- AFG3L2: Early-onset spastic ataxia-myoclonic epilepsy-neuropathy syndrome (ORPHA:313772, frequent)
- AARS1: Charcot-Marie-Tooth disease axonal type 2N (OMIM:613287, 15/15)
- VCP: Frontotemporal dementia with motor neuron disease (ORPHA:275872, frequent); Inclusion body myopathy with Paget disease of bone and frontotemporal dementia (ORPHA:52430, very frequent); Adult-onset distal myopathy due to VCP mutation (ORPHA:329478, very frequent); 1 more
- LRP12: oculopharyngodistal myopathy 1 (OMIM:164310, 39/52)
- CHP1: spastic ataxia 9, autosomal recessive (OMIM:618438, 2/2)
- MYH7: Laing distal myopathy (ORPHA:59135, frequent); MYH7-related skeletal myopathy (OMIM:160500)
- RRM2B: Mitochondrial neurogastrointestinal encephalomyopathy (ORPHA:298, frequent)
- DCTN1: neuronopathy, distal hereditary motor, type 7B (OMIM:607641)
- LAMB2: Synaptic congenital myasthenic syndrome (ORPHA:98915, frequent)
- LIG3: Mitochondrial neurogastrointestinal encephalomyopathy (ORPHA:298, frequent)
- HMGCS1: congenital myopathy 28 (OMIM:621433, 3/5)
- ALG14: Congenital myasthenic syndrome with glycosylation defect (ORPHA:353327, very rare)
- MYH2: myopathy, proximal, and ophthalmoplegia (OMIM:605637, occasional)
- MCM3AP: peripheral neuropathy, autosomal recessive, with or without impaired intellectual development (OMIM:618124, 4/4)
- UBQLN2: Juvenile amyotrophic lateral sclerosis (ORPHA:300605, frequent)
- ATP2A2 (ATPase sarcoplasmic/endoplasmic reticulum Ca2+ transporting 2): Rhabdomyolysis 2 (OMIM:621236, 6/11)
- SCYL1: acute infantile liver failure-cerebellar ataxia-peripheral sensory motor neuropathy syndrome (OMIM:616719, 3/3)
- GNE: Juvenile amyotrophic lateral sclerosis (ORPHA:300605, frequent); GNE myopathy (OMIM:605820)
- TNPO3: autosomal dominant limb-girdle muscular dystrophy type 1F (OMIM:608423, 24/30)
- BIN1: myopathy, centronuclear, 2 (OMIM:255200)
- COLQ: Synaptic congenital myasthenic syndrome (ORPHA:98915, frequent)
- TIA1: distal myopathy, Welander type (OMIM:604454)
- ERLIN2 (ER lipid raft associated 2): Autosomal spastic paraplegia type 18 (ORPHA:209951, very frequent)
- MED25: Charcot-Marie-Tooth disease type 2B2 (OMIM:605589)
- REEP1: spinal muscular atrophy, distal, autosomal recessive, 6 (OMIM:620011, 2/2)
- ATP1A1: Charcot-Marie-tooth disease, axonal, type 2DD (OMIM:618036)
- RILPL1: oculopharyngodistal myopathy 4 (OMIM:619790, 10/10)
- NEFL: Autosomal dominant Charcot-Marie-Tooth disease type 2E (ORPHA:99939, frequent); Charcot-Marie-Tooth disease type 1F (ORPHA:101085, very frequent); Charcot-Marie-Tooth disease type 2E (OMIM:607684); 2 more
- ABCA1: Tangier disease (ORPHA:31150, frequent)
- SYNE1: Juvenile amyotrophic lateral sclerosis (ORPHA:300605, frequent)
- MATR3: amyotrophic lateral sclerosis type 21 (OMIM:606070, 12/12); Vocal cord and pharyngeal distal myopathy (ORPHA:600, frequent)
- GMPPB: Congenital myasthenic syndrome with glycosylation defect (ORPHA:353327, very rare)
- NDC1: neurodevelopmental disorder with achalasia, polyneuropathy, and alacrima (OMIM:621328, 2/2)
- SPTLC2: neuropathy, hereditary sensory and autonomic, type 1C (OMIM:613640, 4/5); Hereditary sensory and autonomic neuropathy type 1 (ORPHA:36386, frequent); Juvenile amyotrophic lateral sclerosis (ORPHA:300605, frequent)
- MARS1: Charcot-Marie-Tooth disease axonal type 2U (OMIM:616280, 1/1)
- ALDH18A1: hereditary spastic paraplegia 9A (OMIM:601162, 15/16)
- ELOVL5 (ELOVL fatty acid elongase 5): spinocerebellar ataxia type 38 (OMIM:615957, 2/9); Spinocerebellar ataxia type 38 (ORPHA:423296, occasional)
- COL12A1: Bethlem muscular dystrophy (ORPHA:610, frequent)
- SBF2: Charcot-Marie-Tooth disease type 4B2 (OMIM:604563, 4/4)
- CPOX: Hereditary coproporphyria (ORPHA:79273, frequent)
- VPS13D: autosomal recessive cerebellar ataxia-saccadic intrusion syndrome (OMIM:607317)
- ZC4H2 (zinc finger C4H2-type containing): Wieacker-Wolff syndrome, female-restricted (OMIM:301041)
- ATL1: Hereditary sensory and autonomic neuropathy type 1 (ORPHA:36386, frequent)
- TRMT2B: Juvenile amyotrophic lateral sclerosis (ORPHA:300605, frequent)
- IGHMBP2: autosomal recessive distal spinal muscular atrophy 1 (OMIM:604320)
- HSPB1: Charcot-Marie-Tooth disease axonal type 2F (OMIM:606595, 7/7)
- DNM2: autosomal dominant centronuclear myopathy (OMIM:160150, 4/4); Charcot-Marie-Tooth disease dominant intermediate B (OMIM:606482, 20/20)
- SACS: Charlevoix-Saguenay spastic ataxia (OMIM:270550)
- MTMR14: autosomal dominant centronuclear myopathy (OMIM:160150, 4/4)
- GJB1 (gap junction protein beta 1): Charcot-Marie-Tooth disease X-linked dominant 1 (OMIM:302800, 20/20)
- ZFTA: Ependymoma (ORPHA:251636, occasional)
- DYNC1H1: Charcot-Marie-Tooth disease axonal type 2O (OMIM:614228, 12/12)
- DNMT1: hereditary sensory neuropathy-deafness-dementia syndrome (OMIM:614116, 2/18)
- PNPLA6: Oliver-McFarlane syndrome (OMIM:275400)
- SQSTM1: Frontotemporal dementia with motor neuron disease (ORPHA:275872, frequent)
- DCAF8: giant axonal neuropathy 2 (OMIM:610100)
- GAN: Giant axonal neuropathy (ORPHA:643, frequent); giant axonal neuropathy 1 (OMIM:256850)
- SETX (senataxin): spinocerebellar ataxia, autosomal recessive, with axonal neuropathy 2 (OMIM:606002, 10/10); amyotrophic lateral sclerosis type 4 (OMIM:602433); Amyotrophic lateral sclerosis type 4 (ORPHA:357043, frequent)
- SYT2: congenital myasthenic syndrome 7 (OMIM:616040, 5/10)
- COL6A3: Bethlem muscular dystrophy (ORPHA:610, frequent)
- COA7: spinocerebellar ataxia, autosomal recessive, with axonal neuropathy 3 (OMIM:618387)
- PMP22: Charcot-Marie-Tooth disease type 1E (OMIM:118300, 1/1); Charcot-Marie-Tooth disease (OMIM:180800); Charcot-Marie-Tooth disease type 1A (ORPHA:101081, frequent); 2 more
- RAB7A: Charcot-Marie-Tooth disease type 2B (OMIM:600882)
- RPS6KC1: neurodevelopmental disorder with spasticity, thin corpus callosum, and decreased brain white matter (OMIM:621460, 1/1)
- VRK1: neuronopathy, distal hereditary motor, autosomal recessive 10 (OMIM:620542, 7/8)
- BICD2: BICD2-related autosomal dominant childhood-onset proximal spinal muscular atrophy (ORPHA:363454, frequent)
- SPTAN1 (spectrin alpha, non-erythrocytic 1): neuronopathy, distal hereditary motor, autosomal dominant 11 (OMIM:620528, 1/1)
- DES: myofibrillar myopathy 1 (OMIM:601419)
- ATP7A (ATPase copper transporting alpha): X-linked distal spinal muscular atrophy type 3 (OMIM:300489)
- JAG1: Charcot-Marie-Tooth disease, axonal, Type 2HH (OMIM:619574, 4/8)
- KIF1B: Charcot-Marie-Tooth disease type 2A1 (OMIM:118210)
- LMNA: congenital muscular dystrophy due to LMNA mutation (OMIM:613205, 11/11); Charcot-Marie-Tooth disease type 2B1 (ORPHA:98856, frequent); Charcot-Marie-Tooth disease type 2B1 (OMIM:605588)
- LITAF: Charcot-Marie-Tooth disease type 1C (OMIM:601098)
- PRPS1: Charcot-Marie-Tooth disease X-linked recessive 5 (OMIM:311070)
- DYSF: Miyoshi muscular dystrophy 1 (OMIM:254130)
- IARS2: Leigh syndrome (ORPHA:506, occasional)
- ALS2 (alsin Rho guanine nucleotide exchange factor ALS2): Juvenile amyotrophic lateral sclerosis (ORPHA:300605, frequent); amyotrophic lateral sclerosis type 2, juvenile (OMIM:205100, 1/3)
- SPTBN4: neurodevelopmental disorder with hypotonia, neuropathy, and deafness (OMIM:617519, 1/1)
- ATXN3 (ataxin 3): Machado-Joseph disease type 3 (ORPHA:276244, frequent)
- INF2: Charcot-Marie-Tooth disease dominant intermediate E (OMIM:614455, 12/12)
- TRPV4: autosomal dominant distal hereditary motor neuronopathy 8 (OMIM:600175)
- XRCC1: spinocerebellar ataxia, autosomal recessive 26 (OMIM:617633, 1/1)
- ITPR3: immunodeficiency 133 (OMIM:621254, 2/2); Charcot-Marie-Tooth disease, demyelinating, type 1J (OMIM:620111, 4/5)
- RFC1 (replication factor C subunit 1): Cerebellar ataxia with neuropathy and bilateral vestibular areflexia syndrome (ORPHA:504476, frequent)
- FLVCR1: posterior column ataxia-retinitis pigmentosa syndrome (OMIM:609033)
- PNKP: Charcot-Marie-Tooth disease type 2B2 (OMIM:605589)
- MYH14 (myosin heavy chain 14): peripheral neuropathy-myopathy-hoarseness-hearing loss syndrome (OMIM:614369, 15/15)
- TTN: autosomal recessive limb-girdle muscular dystrophy type 2J (OMIM:608807); Hereditary myopathy with early respiratory failure (ORPHA:178464, occasional)
- GRIA3: syndromic X-linked intellectual disability 94 (OMIM:300699, 2/8); X-linked intellectual disability due to GRIA3 mutations (ORPHA:364028, occasional)
- AIFM1 (apoptosis inducing factor mitochondria associated 1): X-linked Charcot-Marie-Tooth disease type 4 (ORPHA:101078, very frequent)
- NUTM2B-AS1: Oculopharyngeal Myopathy with Leukoencephalopathy 1 (OMIM:618637, 4/4)
- MORC2: Charcot-Marie-Tooth disease axonal type 2Z (OMIM:616688, 1/4); Autosomal dominant Charcot-Marie-Tooth disease type 2Z (ORPHA:466768, very frequent)
- COL6A2: Bethlem myopathy 1B (OMIM:620725, 6/9); Myosclerosis, Autosomal Recessive (OMIM:255600); Bethlem muscular dystrophy (ORPHA:610, frequent)
- DPAGT1: Congenital myasthenic syndrome with glycosylation defect (ORPHA:353327, very rare)
- DARS2: Charcot-Marie-tooth disease axonal type 2LL (OMIM:621485, 5/5); Leukoencephalopathy with brain stem and spinal cord involvement-high lactate syndrome (ORPHA:137898, frequent)
- PABPN1 (poly(A) binding protein nuclear 1): oculopharyngeal muscular dystrophy 1 (OMIM:164300)
- NAGA: alpha-N-acetylgalactosaminidase deficiency type 2 (OMIM:609242)
- NDRG1: Charcot-Marie-Tooth disease type 4D (ORPHA:99950, frequent); Charcot-Marie-Tooth disease type 4D (OMIM:601455, 2/2)
- TRMT10A: Primary microcephaly-mild intellectual disability-young-onset diabetes syndrome (ORPHA:391408, occasional)
- VPS13A: Choreoacanthocytosis (ORPHA:2388, frequent)
- SLC5A7: neuronopathy, distal hereditary motor, type 7A (OMIM:158580)
- BAG3: myofibrillar myopathy 6 (OMIM:612954, 1/3)
- TBK1: Frontotemporal dementia with motor neuron disease (ORPHA:275872, frequent)
- MTMR2: Charcot-Marie-Tooth disease type 4B1 (OMIM:601382)
- SPTLC1: Hereditary sensory and autonomic neuropathy type 1 (ORPHA:36386, frequent); Juvenile amyotrophic lateral sclerosis (ORPHA:300605, frequent); neuropathy, hereditary sensory and autonomic, type 1A (OMIM:162400, 1/1)
- ARHGAP19: Charcot-Marie-Tooth disease type 2KK (OMIM:621466, 6/6)
- PPP1R15B: Primary microcephaly-mild intellectual disability-young-onset diabetes syndrome (ORPHA:391408, occasional)
- TOR1AIP1: autosomal recessive limb-girdle muscular dystrophy type 2Y (OMIM:617072, 1/2)
- VAPB: autosomal dominant adult-onset proximal spinal muscular atrophy (OMIM:182980, 1/8); amyotrophic lateral sclerosis type 8 (OMIM:608627, 9/16)
- SORD: Juvenile amyotrophic lateral sclerosis (ORPHA:300605, frequent)
- ACTN2: myopathy, congenital, with structured cores and z-line abnormalities (OMIM:618654); myopathy, distal, 6, adult-onset, autosomal dominant (OMIM:618655)
- MYMK (myomaker, myoblast fusion factor): Carey-Fineman-Ziter syndrome 1 (OMIM:254940, 1/1)
- GYG1: polyglucosan body myopathy type 2 (OMIM:616199, 1/7)
- PRX: Charcot-Marie-Tooth disease type 4F (OMIM:614895); Charcot-Marie-Tooth disease type 3 (OMIM:145900)
- COL13A1: congenital myasthenic syndrome 19 (OMIM:616720, 3/3); Synaptic congenital myasthenic syndrome (ORPHA:98915, frequent)
- ACTA1: Zebra body myopathy (ORPHA:97240, very frequent)
- PLIN4: vacuolar Neuromyopathy (OMIM:601846)
- HEXB: Sandhoff disease, juvenile form (ORPHA:309162, occasional)
- GARS1 (glycyl-tRNA synthetase 1): spinal muscular atrophy, infantile, James type (OMIM:619042, 1/1); Charcot-Marie-Tooth disease type 2D (OMIM:601472); neuronopathy, distal hereditary motor, type 5A (OMIM:600794, 20/20)
- SLC25A19: progressive demyelinating neuropathy with bilateral striatal necrosis (OMIM:613710, 4/4)
- MFN2: neuropathy, hereditary motor and sensory, type 6A (OMIM:601152, 10/10); Charcot-Marie-Tooth disease type 2A2 (OMIM:609260)
- TWNK: sensory ataxic neuropathy, dysarthria, and ophthalmoparesis (OMIM:607459, 1/7)
- OBSCN: rhabdomyolysis, susceptibility to, 1 (OMIM:620235, 1/6)
- DGUOK: autosomal recessive progressive external ophthalmoplegia with mitochondrial DNA deletions 4 (OMIM:617070)
- FIG4: Charcot-Marie-Tooth disease type 4J (OMIM:611228)
- MPZ: Charcot-Marie-Tooth disease (OMIM:180800); Charcot-Marie-Tooth disease type 1B (OMIM:118200, 20/20); Charcot-Marie-Tooth disease type 3 (OMIM:145900); 3 more
- C19orf12: neurodegeneration with brain iron accumulation 4 (OMIM:614298)
- HARS1: autosomal dominant Charcot-Marie-Tooth disease type 2W (OMIM:616625)
- SPG11: Juvenile amyotrophic lateral sclerosis (ORPHA:300605, frequent); amyotrophic lateral sclerosis type 5 (OMIM:602099, 23/23)
- GDAP1: Charcot-Marie-Tooth disease axonal type 2K (OMIM:607831); Charcot-Marie-Tooth disease, axonal, with vocal cord paresis, autosomal recessive (OMIM:607706); Charcot-Marie-Tooth disease type 4A (ORPHA:99948, very frequent); 2 more
- COL6A1: Bethlem muscular dystrophy (ORPHA:610, frequent); Bethlem myopathy 1A (OMIM:158810, 3/4)
- ATXN1: spinocerebellar ataxia type 1 (OMIM:164400, 2/5)
- HNRNPA1: Inclusion body myopathy with Paget disease of bone and frontotemporal dementia (ORPHA:52430, very frequent); distal myopathy 3 (OMIM:610099)
- ATP13A2: Juvenile amyotrophic lateral sclerosis (ORPHA:300605, frequent)
- ISCU: hereditary myopathy with lactic acidosis due to ISCU deficiency (OMIM:255125, 1/1)
- BSCL2: hereditary spastic paraplegia 17 (OMIM:270685, 1/1)
- MAP3K20: myopathy, centronuclear, 6, with fiber-type disproportion (OMIM:617760, 3/5)
- HSPB8: Charcot-Marie-Tooth disease axonal type 2L (OMIM:608673); neuronopathy, distal hereditary motor, type 2A (OMIM:158590)
- ANG: amyotrophic lateral sclerosis type 9 (OMIM:611895)
- PMP2: Charcot-Marie-Tooth disease, demyelinating, type 1G (OMIM:618279, 1/1)
- POLG: Mitochondrial neurogastrointestinal encephalomyopathy (ORPHA:298, frequent); sensory ataxic neuropathy, dysarthria, and ophthalmoparesis (OMIM:607459, 1/7); progressive external ophthalmoplegia with mitochondrial DNA deletions, autosomal recessive 1 (OMIM:258450, 1/1); 1 more
- PTRH2: Infantile multisystem neurologic-endocrine-pancreatic disease (ORPHA:456312, frequent); neurologic, endocrine, and pancreatic disease, multisystem, infantile-onset 1 (OMIM:616263, 2/2)
- FUS: Frontotemporal dementia with motor neuron disease (ORPHA:275872, frequent); Juvenile amyotrophic lateral sclerosis (ORPHA:300605, frequent)
- FBLN5: macular degeneration, age-related, 3 (OMIM:608895, 18/22)
- TYMP: Mitochondrial neurogastrointestinal encephalomyopathy (ORPHA:298, frequent); mitochondrial DNA depletion syndrome 1 (OMIM:603041, 11/11)
- HK1: Charcot-Marie-Tooth disease type 4G (OMIM:605285)
- RAI1: PMP22-RAI1 contiguous gene duplication syndrome (ORPHA:477817, frequent)
- HMBS: Acute intermittent porphyria (ORPHA:79276, occasional)
- MPV17: Charcot-Marie-Tooth disease, axonal, type 2EE (OMIM:618400); mitochondrial DNA depletion syndrome 6 (hepatocerebral type) (OMIM:256810, 5/7)
- SOX10: PCWH syndrome (OMIM:609136)
- ABHD16A: spastic paraplegia 86, autosomal recessive (OMIM:619735, 3/4)
- UBA1: Infantile-onset X-linked spinal muscular atrophy (ORPHA:1145, occasional)
- SIGMAR1: Juvenile amyotrophic lateral sclerosis (ORPHA:300605, frequent); autosomal recessive distal spinal muscular atrophy 2 (OMIM:605726, 3/3)
- DHH: 46,XY gonadal dysgenesis-motor and sensory neuropathy syndrome (ORPHA:168563, very frequent)
- CHCHD10 (coiled-coil-helix-coiled-coil-helix domain containing 10): Frontotemporal dementia with motor neuron disease (ORPHA:275872, frequent)
- ATL3: Hereditary sensory and autonomic neuropathy type 1 (ORPHA:36386, frequent)
- PEX7: peroxisome biogenesis disorder 9B (OMIM:614879, 1/1)
- MYOT: Distal myotilinopathy (ORPHA:98911, frequent)
- DNAJB2: neuronopathy, distal hereditary motor, autosomal recessive 5 (OMIM:614881, 3/3)

Further genes annotated to more specific terms (69):
- ABCD1 (ATP binding cassette subfamily D member 1)
- ABCD3 (ATP binding cassette subfamily D member 3)
- ADSS1 (adenylosuccinate synthase 1)
- ANO5 (anoctamin 5)
- ATP1A2 (ATPase Na+/K+ transporting subunit alpha 2)
- CACNA1A (calcium voltage-gated channel subunit alpha1 A)
- CADM3 (cell adhesion molecule 3)
- CAV3 (caveolin 3)
- CCND1 (cyclin D1)
- CLCN1 (chloride voltage-gated channel 1)
- COQ7 (coenzyme Q7, hydroxylase)
- COX18 (cytochrome c oxidase assembly factor COX18)
- CPT1C (carnitine palmitoyltransferase 1C)
- CRYAB (crystallin alpha B)
- DDHD2 (DDHD domain containing 2)
- DHTKD1 (dehydrogenase E1 and transketolase domain containing 1)
- DNMT3B (DNA methyltransferase 3 beta)
- DUX4 (double homeobox 4)
- DUX4L1 (double homeobox 4 like 1 (pseudogene))
- EMILIN1 (elastin microfibril interfacer 1)
- EXTL3 (exostosin like glycosyltransferase 3)
- FDXR (ferredoxin reductase)
- FGD4 (FYVE, RhoGEF and PH domain containing 4)
- FKTN (fukutin)
- FLNC (filamin C)
- FRG1 (FSHD region gene 1)
- GCH1 (GTP cyclohydrolase 1)
- GNB4 (G protein subunit beta 4)
- HADHA (hydroxyacyl-CoA dehydrogenase trifunctional multienzyme complex subunit alpha)
- HADHB (hydroxyacyl-CoA dehydrogenase trifunctional multienzyme complex subunit beta)
- HINT1 (histidine triad nucleotide binding protein 1)
- HSPB3 (heat shock protein family B (small) member 3)
- IBA57 (iron-sulfur cluster assembly factor IBA57)
- IMPDH2 (inosine monophosphate dehydrogenase 2)
- JAG2 (jagged canonical Notch ligand 2)
- KIF1A (kinesin family member 1A)
- KLHL9 (kelch like family member 9)
- LDB3 (LIM domain binding 3)
- MAPT (microtubule associated protein tau)
- MLIP (muscular LMNA interacting protein)
- MME (membrane metalloendopeptidase)
- MT-ATP6 (mitochondrially encoded ATP synthase 6)
- MTRFR (mitochondrial translation release factor in rescue)
- MTTP (microsomal triglyceride transfer protein)
- NEB (nebulin)
- NOTCH2NLC (notch 2 N-terminal like C)
- NR4A2 (nuclear receptor subfamily 4 group A member 2)
- PLEC (plectin)
- PNPLA2 (patatin like domain 2, triacylglycerol lipase)
- PRRT2 (proline rich transmembrane protein 2)
- RTN2 (reticulon 2)
- RYR1 (ryanodine receptor 1)
- SARDH (sarcosine dehydrogenase)
- SBF1 (SET binding factor 1)
- SCN1A (sodium voltage-gated channel alpha subunit 1)
- SECISBP2 (SECIS binding protein 2)
- SLC12A6 (solute carrier family 12 member 6)
- SLC5A6 (solute carrier family 5 member 6)
- SMCHD1 (structural maintenance of chromosomes flexible hinge domain containing 1)
- SMPX (small muscle protein X-linked)
- SNUPN (snurportin 1)
- TCAP (titin-cap)
- TDP1 (tyrosyl-DNA phosphodiesterase 1)
- TNR (tenascin R)
- TPM3 (tropomyosin 3)
- TUBA4A (tubulin alpha 4a)
- VHL (von Hippel-Lindau tumor suppressor)
- VWA1 (von Willebrand factor A domain containing 1)
- WARS1 (tryptophanyl-tRNA synthetase 1)
